# HSF1 activation

Organism: Homo sapiens
Source: miEAA, miRPathDB Reactome mature

microRNAs (20):
hsa-miR-1226-3p, hsa-miR-760, hsa-miR-186-5p, hsa-miR-138-5p, hsa-miR-615-3p, hsa-miR-361-5p, hsa-miR-4724-5p, hsa-miR-133a-5p, hsa-miR-200c-5p, hsa-miR-149-5p, hsa-miR-100-5p, hsa-miR-550a-3p, hsa-miR-221-3p, hsa-miR-5590-5p, hsa-miR-92a-3p, hsa-miR-6750-5p, hsa-miR-296-3p, hsa-miR-5581-3p, hsa-miR-484, hsa-miR-6822-5p
